cristae formation (GO:0042407)
Danio rerio, FishEnrichr library GO Biological Process GeneRIF Predicted zscore

Set type: genes predicted for the term from their co-expression with genes already linked to it

Genes (91):
- abrab (actin binding Rho activating protein b)
- adgra2 (adhesion G protein-coupled receptor A2)
- and1 (actinodin1)
- and2 (actinodin2)
- aqp8a.1 (aquaporin 8a, tandem duplicate 1)
- atf6 (activating transcription factor 6)
- atoh1a (atonal bHLH transcription factor 1a)
- atp2b1a (ATPase plasma membrane Ca2+ transporting 1a)
- bmp10 (bone morphogenetic protein 10)
- bmp2a (bone morphogenetic protein 2a)
- cav1 (caveolin 1)
- ccdc80 (coiled-coil domain containing 80)
- cdh2 (cadherin 2, type 1, N-cadherin (neuronal))
- cdh5 (cadherin 5)
- col12a1a (collagen, type XII, alpha 1a)
- col1a1a (collagen, type I, alpha 1a)
- col1a1b (collagen, type I, alpha 1b)
- creb3l2 (cAMP responsive element binding protein 3 like 2)
- csrp1a (cysteine and glycine rich protein 1a)
- cyp26b1 (cytochrome P450 family 26 subfamily B member 1)
- dusp6 (dual specificity phosphatase 6)
- elovl4b (ELOVL fatty acid elongase 4b)
- eng (endoglin)
- epas1b (endothelial PAS domain protein 1b)
- fbln1 (fibulin 1)
- fgf10a (fibroblast growth factor 10a)
- fgf10b (fibroblast growth factor 10b)
- fgfrl1b (fibroblast growth factor receptor like 1b)
- flt1 (fms related receptor tyrosine kinase 1)
- fosl2 (FOS like 2, AP-1 transcription factor subunit)
- foxo4 (forkhead box O4)
- fscn2b (fascin actin-bundling protein 2, retinal b)
- gas6 (growth arrest specific 6)
- gfi1aa (growth factor independent 1A transcription repressor a)
- glra1 (glycine receptor, alpha 1)
- gna13a (G protein subunit alpha 13a)
- heg1 (heart development protein with EGF like domains 1)
- hes1 (hes family bHLH transcription factor 1)
- hmcn2 (hemicentin 2)
- hspg2 (heparan sulfate proteoglycan 2)
- igf2b (insulin like growth factor 2b)
- il6st (interleukin 6 cytokine family signal transduce)
- inhbb (inhibin subunit beta B)
- itga8 (integrin subunit alpha 8)
- jupa (junction plakoglobin a)
- kcng4b (potassium voltage-gated channel modifier subfamily G member 4b)
- kdr (kinase insert domain receptor (a type III receptor tyrosine kinase))
- klf2a (KLF transcription factor 2a)
- klf6a (KLF transcription factor 6a)
- kremen1 (kringle containing transmembrane protein 1)
- lef1 (lymphoid enhancer binding factor 1)
- ltbp3 (latent transforming growth factor beta binding protein 3)
- macf1a (microtubule actin crosslinking factor 1a)
- mmp11a (matrix metallopeptidase 11a)
- mmp14a (matrix metallopeptidase 14a (membrane-inserted))
- mmp2 (matrix metallopeptidase 2)
- msrb3 (methionine sulfoxide reductase B3)
- myo1ea (myosin IEa)
- myo6b (myosin VIb)
- ndrg4 (NDRG family member 4)
- notch1b (notch receptor 1b)
- opn4.1 (opsin 4.1)
- osbpl2a (oxysterol binding protein-like 2a)
- otol1a (otolin 1a)
- pax2a (paired box 2a)
- pax6b (paired box 6b)
- pcsk5a (proprotein convertase subtilisin/kexin type 5a)
- pde6c (phosphodiesterase 6C, cGMP-specific, cone, alpha prime)
- ppp2r3a (protein phosphatase 2, regulatory subunit B'', alpha)
- prdm1a (PR domain containing 1a, with ZNF domain)
- prdm5 (PR domain containing 5)
- rbm24a (RNA binding motif protein 24a)
- rfx2 (regulatory factor X, 2 (influences HLA class II expression))
- rho (rhodopsin)
- rhol (rhodopsin, like)
- rhoua (ras homolog family member Ua)
- six1b (SIX homeobox 1b)
- six7 (SIX homeobox 7)
- slc6a9 (solute carrier family 6 member 9)
- smad7 (SMAD family member 7)
- sox5 (SRY-box transcription factor 5)
- srgap2 (SLIT-ROBO Rho GTPase activating protein 2)
- tbx2b (T-box transcription factor 2b)
- tgfb2 (transforming growth factor, beta 2)
- tgfb3 (transforming growth factor, beta 3)
- vap (vascular associated protein)
- vsx1 (visual system homeobox 1 homolog, chx10-like)
- wnk1b (WNK lysine deficient protein kinase 1b)
- zbtb4 (zinc finger and BTB domain containing 4)
- zeb1b (zinc finger E-box binding homeobox 1b)
- znf385c (zinc finger protein 385C)
